Organism: Homo sapiens
Source: ChEA3 tissue library, hematopoietic
Content: genes co-expressed with the factor in samples of this tissue

Co-expressed genes (300):
ATOH8, DPYSL3, PCOLCE, TERT, LOXL1, MMP2, COL16A1, STC2, HTRA1, IRX2-DT, EMILIN1, FOXC2, TUBB3, HOXD4, COL6A3, MXRA8, HOXD8, CAVIN3, HRCT1, STX1A, DCN, TRNP1, DKK3, PCBP4, ADRA1B,
PDLIM4, FJX1, COL7A1, FOXQ1, FIBIN, ADAMTS5, AC009336.19, SERINC2, SPEG, COL6A2, SIX2, NIBAN2, ABLIM3, TPM2, LAMC1, CHPF, ANTXR1, FKBP10, SFRP1, VASN, IGFBP6, SCARF2, RP11-100G15.7, MRGPRF, FN1,
IQCJ-SCHIP1, ITGB5, EFEMP2, NQO1, RCN3, FAM20C, APOC3, CLMP, MAGEC2, SRPX, TBX2, ITGA3, VAX2, GAS6, NTM, LAMB1, COL6A1, GLIS1, MT2A, EDNRA, HOXC10, CA12, MMP14, PCDHGA2, PFN2,
WLS, ARHGEF25, COL13A1, ITGA11, TNFRSF12A, FZD8, B3GNT9, DCBLD2, SNX7, SLC1A1, ZBTB45P2, PDGFRB, HOXC5, IFI6, HAS1, TMEM158, CDH20, PYGB, FSTL1, DKK1, P3H3, AKR1B1, CD151, TWIST2, COPZ2,
KPRP, TIMP2, LURAP1L, RP11-834C11.12, IGFBP4, DNER, SHC1, FOXD1, AMOTL2, CIDEC, EVA1A, GPR39, BASP1, SNPH, TWIST1, NCS1, ENG, CEP170B, COL1A1, TNS2, DDR2, TMEM100, RPS6KA2, TBX3, NNMT,
PAPPA, ANGPTL2, SYDE1, MEDAG, CCND1, MRC2, HOXC8, SPARC, FHOD3, HOXC9, PAMR1, LCE1F, PCDH18, WNT5A, GLIS2, TSPAN4, C11orf87, TGFBI, SH3PXD2B, LCE1E, IRS1, QSOX1, TMEM59L, CBARP, MYL9,
LPAR1, CCDC85B, KRTAP1-5, VEGFA, OR10J6P, BDNF, NT5E, FZD2, ZP3RP, SERPINE2, CCN1, PCGF2, PC, ARMCX2, CTXN1, HSPA12A, IGFBP7, LRP1, KCNMA1, GPC1, DIP2C, HOXD3, SNED1, SSC5D, ITGA5,
KAZALD1, BCHE, PCDHGA4, SERPINE1, STC1, TEAD1, MXRA7, COL1A2, RGS4, LUM, IFITM10, RP11-295K3.1, ANXA2, TBC1D16, PTX3, LRRC17, SOX9, SEMA3F, GNG12, HOXD9, NPAS2, PPIC, POPDC3, IER5L, ITGB1,
CYP24A1, MFGE8, LTBP2, PLXNA2, RP11-5A19.5, PLPPR4, G6PD, LYPD1, OLFML3, CALD1, WNT5B, CTSL, TPBG, FBN1, IGFBP5, LTBP3, PTMS, PLXNA1, NFE2L1, TMEM198, GALNT5, ADAMTS7, ARSJ, SIX1, NHERF2,
ID4, IFNWP19, RTL8C, RBFOX2, PRSS23, MYO1B, PXDN, CD276, SPSB1, LRRC73, PARVA, ALCAM, C14orf132, HOXC4, APOA5, SULF1, THBS2, SYNPO2, TPM1, PLOD1, HEPH, TREH, FNDC4, PCDHGC3, UNC5B,
UCN2, PCDHB6, SECTM1, CNOT12, EXT1, MAP1B, CH17-140K24.5, SEPTIN10, ZCCHC24, TM4SF4, ADAMTS1, FAM167A, VPS37D, C11orf96, CTB-60B18.15, CCN2, PTN, HPCA, LAMA4, FLG, CRYAB, LCE1B, ANGPTL4, SHC3, GGTLC4P,
PRSS12, AGRN, PHOX2A, TLX2, SCG5, CADM1, TRIOBP, DSTN, TRAM2, THY1, CYB5R3, APP, SLC16A3, RRAS, SERPINH1, PPP1R3C, RIMS4, RP11-350J20.9, IFNE, PTPN21, CDH24, CAVIN1, HAND2, HSPB2-C11orf52, RGS5

Transcription factor: PRRX2 (paired related homeobox 2)
